Organism: Rattus norvegicus
Source: Gene Ontology annotations
Aspect: biological process
Evidence codes: IMP mutant phenotype; ISO sequence orthology

Genes annotated directly (5):
- Chd4 (chromodomain helicase DNA binding protein 4): involved in, IMP PMID:24991957
- Nlgn1 (neuroligin 1): involved in, IMP PMID:19628693; ISO
- Nlgn2 (neuroligin 2): involved in, IMP PMID:18550748
- Slitrk3 (SLIT and NTRK-like family, member 3): acts upstream of or within, ISO
- Snapin (SNAP-associated protein): acts upstream of or within, ISO

GO term: terminal button organization
A process that is carried out at the cellular level which results in the assembly, arrangement of constituent parts, or disassembly of a terminal button. A terminal button is the terminal inflated portion of the axon, containing the specialized apparatus necessary to release neurotransmitters.
Identifier: GO:0072553
Synonyms: bouton organization; presynaptic bouton organization; synaptic bouton organization; terminal bouton organization; terminal button organisation
Parent terms: is a presynapse organization
